phosphatidylinositol 3-kinase binding (GO:0043548)
Mus musculus, miEAA, GO Annotations indirect mature

microRNAs (73):
- mmu-let-7b-5p
- mmu-let-7e-5p
- mmu-miR-1199-5p
- mmu-miR-124-3p
- mmu-miR-126a-3p
- mmu-miR-129-5p
- mmu-miR-133a-3p
- mmu-miR-139-5p
- mmu-miR-142a-5p
- mmu-miR-145a-5p
- mmu-miR-148a-3p
- mmu-miR-149-5p
- mmu-miR-15a-5p
- mmu-miR-182-5p
- mmu-miR-188-5p
- mmu-miR-1894-5p
- mmu-miR-1896
- mmu-miR-1930-5p
- mmu-miR-1a-3p
- mmu-miR-1b-5p
- mmu-miR-203-3p
- mmu-miR-204-5p
- mmu-miR-211-5p
- mmu-miR-219a-5p
- mmu-miR-223-3p
- mmu-miR-26a-5p
- mmu-miR-27a-3p
- mmu-miR-296-3p
- mmu-miR-297a-5p
- mmu-miR-298-5p
- mmu-miR-29a-3p
- mmu-miR-29b-1-5p
- mmu-miR-301b-3p
- mmu-miR-3064-5p
- mmu-miR-3085-3p
- mmu-miR-3093-5p
- mmu-miR-3097-5p
- mmu-miR-30e-5p
- mmu-miR-320-3p
- mmu-miR-324-3p
- mmu-miR-329-3p
- mmu-miR-340-5p
- mmu-miR-343
- mmu-miR-344d-3p
- mmu-miR-344e-3p
- mmu-miR-3470a
- mmu-miR-3473c
- mmu-miR-34b-5p
- mmu-miR-362-3p
- mmu-miR-362-5p
- mmu-miR-375-3p
- mmu-miR-410-3p
- mmu-miR-425-5p
- mmu-miR-466b-3p
- mmu-miR-466c-3p
- mmu-miR-466d-5p
- mmu-miR-466f-3p
- mmu-miR-466i-5p
- mmu-miR-466k
- mmu-miR-466l-5p
- mmu-miR-466m-3p
- mmu-miR-466o-3p
- mmu-miR-466p-3p
- mmu-miR-539-5p
- mmu-miR-669c-5p
- mmu-miR-669n
- mmu-miR-706
- mmu-miR-758-3p
- mmu-miR-760-3p
- mmu-miR-7a-5p
- mmu-miR-7b-5p
- mmu-miR-9-5p
- mmu-miR-96-3p
